Organism: Sus scrofa
Source: Gene Ontology annotations
Aspect: molecular function
Evidence codes: IEA electronic annotation

Genes annotated directly: enables, IEA (8):
COQ2 COX10 DHDDS FDFT1 FDPS MMAB NUS1 UBIAD1

Further genes annotated to more specific terms (49):
- AGPS (alkylglycerone phosphate synthase)
- A0A287AGX6
- GSTT4 (glutathione S-transferase theta 4)
- PDSS1 (decaprenyl diphosphate synthase subunit 1)
- GSTZ1 (glutathione S-transferase zeta 1)
- GSTO2 (glutathione S-transferase omega 2)
- FNTB (farnesyltransferase, CAAX box, beta)
- LTC4S (leukotriene C4 synthase)
- PDSS2 (decaprenyl diphosphate synthase subunit 2)
- DHPS (deoxyhypusine synthase)
- GSTA1 (glutathione S-transferase alpha 1)
- LOC100153094 (glutathione S-transferase theta-1)
- DPH1 (diphthamide biosynthesis 1)
- A0A8W4FJQ9
- LANCL1 (LanC like glutathione S-transferase 1)
- PTAR1 (protein prenyltransferase alpha subunit repeat containing 1)
- MGST1 (microsomal glutathione S-transferase 1)
- TSR3 (TSR3 ribosome maturation factor)
- F1SL35
- LOC100510917 (glutathione S-transferase A4)
- DPH2 (diphthamide biosynthesis 2)
- DTWD1 (DTW domain containing 1)
- MAT1A (methionine adenosyltransferase 1A)
- DTWD2 (DTW domain containing 2)
- TRIT1 (tRNA isopentenyltransferase 1)
- ALOX5AP (arachidonate 5-lipoxygenase activating protein)
- GSTM3 (glutathione S-transferase mu 3)
- NANS (N-acetylneuraminate synthase)
- PGGT1B (protein geranylgeranyltransferase type I subunit beta)
- SMS (spermine synthase)
- SRM (spermidine synthase)
- HPGDS (hematopoietic prostaglandin D synthase)
- GSTO1 (glutathione S-transferase omega 1)
- HMBS (hydroxymethylbilane synthase)
- GGPS1 (geranylgeranyl diphosphate synthase 1)
- LOC100526118 (glutathione S-transferase A1)
- PTGES (prostaglandin E synthase)
- LOC100739163 (glutathione S-transferase P-like)
- LOC100739508 (glutathione S-transferase P)
- FNTA (farnesyltransferase, CAAX box, subunit alpha)
- I3L5Q9
- MGST2 (microsomal glutathione S-transferase 2)
- A0A5G2R7F0
- A0A287ASH7
- LOC106510200 (glutathione S-transferase Mu 1)
- MAT2A (methionine adenosyltransferase 2A)
- RABGGTA (Rab geranylgeranyltransferase subunit alpha)
- GSTA4 (glutathione S-transferase alpha 4)
- GSTK1 (glutathione S-transferase kappa 1)

GO term: transferase activity, transferring alkyl or aryl (other than methyl) groups
Catalysis of the transfer of an alkyl or aryl (but not methyl) group from one compound (donor) to another (acceptor).
Identifier: GO:0016765
Synonyms: transferase activity, transferring alkyl or aryl groups, other than methyl groups
Parent terms: is a transferase activity
Child terms with annotated genes: glutathione transferase activity (27); hydroxymethylbilane synthase activity (1); methionine adenosyltransferase activity (2); prenyltransferase activity (15); spermidine synthase activity (1); alkylglycerone-phosphate synthase activity (1); corrinoid adenosyltransferase activity (1); tRNA-uridine aminocarboxypropyltransferase activity (2); spermine synthase activity (1); deoxyhypusine synthase activity (1); N-acylneuraminate-9-phosphate synthase activity (1); tRNA dimethylallyltransferase activity (1); 2-(3-amino-3-carboxypropyl)histidine synthase activity (2); rRNA small subunit aminocarboxypropyltransferase activity (1)
